Organism: Macaca mulatta
Source: Gene Ontology annotations
Aspect: biological process
Evidence codes: IBA biological aspect of ancestor; IEA electronic annotation

Genes annotated directly (1):
- DUS2 (dihydrouridine synthase 2): involved in, IEA; IBA

Genes annotated directly: involved in, IEA (4):
- BCAP29 (B cell receptor associated protein 29)
- DUS3L (dihydrouridine synthase 3 like)
- DUS1L (dihydrouridine synthase 1 like)
- DUS4L (dihydrouridine synthase 4 like)

GO term: tRNA dihydrouridine synthesis
The process whereby a uridine in a transfer RNA is converted to dihydrouridine.
Identifier: GO:0002943
Parent terms: is a tRNA modification
